Disease: mitochondrial DNA depletion syndrome 13
Species: Homo sapiens
Database: Rat Genome Database disease ontology annotations
Description: A mitochondrial DNA depletion syndrome that is characterized by early infantile onset of encephalopathy, hypotonia, lactic acidosis, and severe global developmental delay, and has material basis in autosomal recessive inheritance of homozygous mutation in the F-box and leucine-rich repeat protein 4 gene on chromosome 6q16.
Identifier: DOID:0080131
Synonyms: FBXL4 deficiency; FBXL4-related condition; FBXL4-related encephalomyopathic mitochondrial DNA depletion syndrome; mitochondrial DNA depletion syndrome 13 (encephalomyopathic type); MTDPS13
Parent terms: is a autosomal recessive disease; is a mitochondrial DNA depletion syndrome; is a mitochondrial encephalomyopathy
Evidence codes: IAGP association of genotype and phenotype

Genes annotated directly (1):
- FBXL4 (F-box and leucine rich repeat protein 4): IAGP from ClinVar; IAGP from OMIM; IAGP from ClinVar PMID:16199547; 4 more
